# Fetal akinesia deformation sequence ORPHA:994

Organism: Homo sapiens
Source: Enrichr library Orphanet Augmented 2021
Set type: genes associated with a disease
Resource: http://www.orphadata.org/

Genes (105):
- ACTA1 (actin alpha 1, skeletal muscle)
- ACTC1 (actin alpha cardiac muscle 1)
- ADPRHL1 (ADP-ribosylhydrolase like 1)
- AMPD1 (adenosine monophosphate deaminase 1)
- ANKRD2 (ankyrin repeat domain 2)
- APOBEC2 (apolipoprotein B mRNA editing enzyme catalytic subunit 2)
- APOL5 (apolipoprotein L5)
- ART1 (ADP-ribosyltransferase 1)
- ASB10 (ankyrin repeat and SOCS box containing 10)
- ASB5 (ankyrin repeat and SOCS box containing 5)
- ATP2A1 (ATPase sarcoplasmic/endoplasmic reticulum Ca2+ transporting 1)
- C10orf71 (chromosome 10 open reading frame 71)
- CACNA1S (calcium voltage-gated channel subunit alpha1 S)
- CACNG1 (calcium voltage-gated channel auxiliary subunit gamma 1)
- CASQ2 (calsequestrin 2)
- CAV3 (caveolin 3)
- CAVIN4 (caveolae associated protein 4)
- CDH15 (cadherin 15)
- CHRNA1 (cholinergic receptor nicotinic alpha 1 subunit)
- CHRND (cholinergic receptor nicotinic delta subunit)
- CHRNG (cholinergic receptor nicotinic gamma subunit)
- CKM (creatine kinase, M-type)
- COX6A2 (cytochrome c oxidase subunit 6A2)
- CSRP3 (cysteine and glycine rich protein 3)
- DES (desmin)
- DHRS7C (dehydrogenase/reductase 7C)
- DOK7 (docking protein 7)
- DUSP13B (dual specificity phosphatase 13B)
- DUSP29 (dual specificity phosphatase 29)
- ENO3 (enolase 3)
- FBP2 (fructose-bisphosphatase 2)
- FGF6 (fibroblast growth factor 6)
- FITM1 (fat storage inducing transmembrane protein 1)
- GBX1 (gastrulation brain homeobox 1)
- HJV (hemojuvelin BMP co-receptor)
- HSPB3 (heat shock protein family B (small) member 3)
- IP6K3 (inositol hexakisphosphate kinase 3)
- JPH2 (junctophilin 2)
- KBTBD13 (kelch repeat and BTB domain containing 13)
- KLHL30 (kelch like family member 30)
- KLHL31 (kelch like family member 31)
- KLHL40 (kelch like family member 40)
- KLHL41 (kelch like family member 41)
- LBX1 (ladybird homeobox 1)
- LMOD2 (leiomodin 2)
- LRRC14B (leucine rich repeat containing 14B)
- LRRC30 (leucine rich repeat containing 30)
- MAFA (MAF bZIP transcription factor A)
- MAMSTR (MEF2 activating motif and SAP domain containing transcriptional regulator)
- MSTN (myostatin)
- MUSK (muscle associated receptor tyrosine kinase)
- MYADML2 (myeloid associated differentiation marker like 2)
- MYBPC2 (myosin binding protein C2)
- MYF5 (myogenic factor 5)
- MYF6 (myogenic factor 6)
- MYH1 (myosin heavy chain 1)
- MYH2 (myosin heavy chain 2)
- MYH6 (myosin heavy chain 6)
- MYH7 (myosin heavy chain 7)
- MYH8 (myosin heavy chain 8)
- MYL1 (myosin light chain 1)
- MYL11 (myosin light chain 11)
- MYL2 (myosin light chain 2)
- MYL3 (myosin light chain 3)
- MYLK2 (myosin light chain kinase 2)
- MYMK (myomaker, myoblast fusion factor)
- MYO18B (myosin XVIIIB)
- MYOD1 (myogenic differentiation 1)
- MYOG (myogenin)
- MYOZ1 (myozenin 1)
- MYOZ2 (myozenin 2)
- MYPN (myopalladin)
- NMRK2 (nicotinamide riboside kinase 2)
- NRAP (nebulin related anchoring protein)
- NT5C1A (5'-nucleotidase, cytosolic IA)
- NUP88 (nucleoporin 88)
- PGAM2 (phosphoglycerate mutase 2)
- PITX3 (paired like homeodomain 3)
- PPP1R3A (protein phosphatase 1 regulatory subunit 3A)
- PRKAG3 (protein kinase AMP-activated non-catalytic subunit gamma 3)
- PRSS56 (serine protease 56)
- RAPSN (receptor associated protein of the synapse)
- RBM24 (RNA binding motif protein 24)
- RPL7P3 (ribosomal protein L7 pseudogene 3)
- SGCA (sarcoglycan alpha)
- SLC18A3 (solute carrier family 18 member A3)
- SLN (sarcolipin)
- SMCO1 (single-pass membrane protein with coiled-coil domains 1)
- SMPX (small muscle protein X-linked)
- SMYD1 (SET and MYND domain containing 1)
- SRL (sarcalumenin)
- SRPK3 (SRSF protein kinase 3)
- STYXL2 (serine/threonine/tyrosine interacting like 2)
- SYNPO2L (synaptopodin 2 like)
- TCAP (titin-cap)
- TNNC1 (troponin C1, slow skeletal and cardiac type)
- TNNC2 (troponin C2, fast skeletal type)
- TNNI1 (troponin I1, slow skeletal type)
- TRIM54 (tripartite motif containing 54)
- TRIM55 (tripartite motif containing 55)
- UNC45B (unc-45 myosin chaperone B)
- VGLL2 (vestigial like family member 2)
- XIRP1 (xin actin binding repeat containing 1)
- XIRP2 (xin actin binding repeat containing 2)
- YIPF7 (Yip1 domain family member 7)
